Organism: Homo sapiens
Source: Harmonizome dataset NURSA Protein Complexes
Set type: protein complex
Association: protein-protein complex associations by identification of protein in complex recovered using IP-MS
Measurement: protein complex by immuno-precipitation followed by mass spectrometry

Genes (92):
- FANCG (FA complementation group G)
- EEF1D (eukaryotic translation elongation factor 1 delta)
- DSG1 (desmoglein 1)
- C4B (complement C4B (Chido/Rodgers blood group))
- PCMT1 (protein-L-isoaspartate (D-aspartate) O-methyltransferase)
- HSP90AA1 (heat shock protein 90 alpha family class A member 1)
- NIFK (nucleolar protein interacting with the FHA domain of MKI67)
- ANP32B (acidic nuclear phosphoprotein 32 family member B)
- CCHCR1 (coiled-coil alpha-helical rod protein 1)
- GALNT10 (polypeptide N-acetylgalactosaminyltransferase 10)
- EIF4A1 (eukaryotic translation initiation factor 4A1)
- SEPTIN9 (septin 9)
- ARHGEF18 (Rho/Rac guanine nucleotide exchange factor 18)
- RPLP0 (ribosomal protein lateral stalk subunit P0)
- SHMT1 (serine hydroxymethyltransferase 1)
- TOP2A (DNA topoisomerase II alpha)
- GAPDH (glyceraldehyde-3-phosphate dehydrogenase)
- FIRRM (FIGNL1 interacting regulator of recombination and mitosis)
- ACTG1 (actin gamma 1)
- HSPA5 (heat shock protein family A (Hsp70) member 5)
- DCD (dermcidin)
- DES (desmin)
- FASN (fatty acid synthase)
- CPD (carboxypeptidase D)
- FIGNL1 (fidgetin like 1)
- FANCA (FA complementation group A)
- HSPA8 (heat shock protein family A (Hsp70) member 8)
- TRIM21 (tripartite motif containing 21)
- NDRG1 (N-myc downstream regulated 1)
- ADD3 (adducin 3)
- EEF1A1 (eukaryotic translation elongation factor 1 alpha 1)
- HSPA1A (heat shock protein family A (Hsp70) member 1A)
- PPP2R1A (protein phosphatase 2 scaffold subunit Aalpha)
- DDX17 (DEAD-box helicase 17)
- PARP4 (poly(ADP-ribose) polymerase family member 4)
- ADD1 (adducin 1)
- TRIM3 (tripartite motif containing 3)
- FANCL (FA complementation group L)
- SEPTIN7 (septin 7)
- EIF4A2 (eukaryotic translation initiation factor 4A2)
- HSPB1 (heat shock protein family B (small) member 1)
- PCBP2 (poly(rC) binding protein 2)
- RPL11 (ribosomal protein L11)
- NES (nestin)
- YWHAB (tyrosine 3-monooxygenase/tryptophan 5-monooxygenase activation protein beta)
- DDX5 (DEAD-box helicase 5)
- SCYL2 (SCY1 like pseudokinase 2)
- PCBP1 (poly(rC) binding protein 1)
- CLINT1 (clathrin interactor 1)
- HSP90AB1 (heat shock protein 90 alpha family class B member 1)
- TUBB2A (tubulin beta 2A class IIa)
- GTF2I (general transcription factor IIi)
- CCT5 (chaperonin containing TCP1 subunit 5)
- BICD2 (BICD cargo adaptor 2)
- FANCE (FA complementation group E)
- PRPH (peripherin)
- HSPA6 (heat shock protein family A (Hsp70) member 6)
- BAG2 (BAG cochaperone 2)
- NPM1 (nucleophosmin 1)
- NFX1 (nuclear transcription factor, X-box binding 1)
- IQGAP1 (IQ motif containing GTPase activating protein 1)
- PCMTD1 (protein-L-isoaspartate (D-aspartate) O-methyltransferase domain containing 1)
- EEF1G (eukaryotic translation elongation factor 1 gamma)
- TUBA1C (tubulin alpha 1c)
- ACTG2 (actin gamma 2, smooth muscle)
- UBA52 (ubiquitin A-52 residue ribosomal protein fusion product 1)
- TUBB (tubulin beta class I)
- HSPA1B (heat shock protein family A (Hsp70) member 1B)
- FNBP4 (formin binding protein 4)
- RPS4X (ribosomal protein S4 X-linked)
- TUBA3E (tubulin alpha 3e)
- ARMC7 (armadillo repeat containing 7)
- MVP (major vault protein)
- TUBA1A (tubulin alpha 1a)
- TSPAN32 (tetraspanin 32)
- EPRS1 (glutamyl-prolyl-tRNA synthetase 1)
- TUBB4B (tubulin beta 4B class IVb)
- HNRNPU (heterogeneous nuclear ribonucleoprotein U)
- ALMS1 (ALMS1 centrosome and basal body associated protein)
- TUBB6 (tubulin beta 6 class V)
- PPP2CB (protein phosphatase 2 catalytic subunit beta)
- RUVBL2 (RuvB like AAA ATPase 2)
- EEF1A2 (eukaryotic translation elongation factor 1 alpha 2)
- ACTB (actin beta)
- CCT2 (chaperonin containing TCP1 subunit 2)
- CETN3 (centrin 3)
- HSPA2 (heat shock protein family A (Hsp70) member 2)
- VIM (vimentin)
- WASHC2A (WASH complex subunit 2A)
- S100A9 (S100 calcium binding protein A9)
- DNAJC5B (DnaJ heat shock protein family (Hsp40) member C5 beta)
- TRIP13 (thyroid hormone receptor interactor 13)

Gene list: BL2224 (COL4A3BP)
